# Golgi to plasma membrane transport

Organism: Rattus norvegicus
Source: Gene Ontology annotations
Aspect: biological process
Evidence codes: IBA biological aspect of ancestor; IDA direct assay; IEA electronic annotation; IMP mutant phenotype; ISO sequence orthology; ISS sequence or structural similarity

The directed movement of substances from the Golgi to the plasma membrane in transport vesicles that move from the trans-Golgi network to the plasma membrane. Golgi to plasma membrane transport precedes exocytosis.

Genes annotated directly (18):
- Arf1 (ARF GTPase 1): involved in, IDA PMID:8978816
- Arfgef2 (ARF guanine nucleotide exchange factor 2): involved in, ISS; IBA; IEA; ISO
- Arl3 (ARF like GTPase 3): involved in, ISS; ISO
- Ccdc22 (CCC complex scaffolding subunit CCDC22): involved in, IEA; ISO
- Ccdc93 (CCC complex scaffolding subunit CCDC93): involved in, IBA; IEA; ISO
- Cttn (cortactin): involved in, IMP PMID:15821732
- Dnm2 (dynamin 2): involved in, IMP PMID:15821732; IMP PMID:20231454
- Exoc4 (exocyst complex component 4): involved in, IDA PMID:16478790; IEA
- Exoc6 (exocyst complex component 6): involved in, IEA
- Exoc6b (exocyst complex component 6B): involved in, IEA
- Gga1 (golgi associated, gamma adaptin ear containing, ARF binding protein 1): involved in, IBA; IEA; ISO
- Golga7 (golgin A7): acts upstream of or within, ISO
- Llgl1 (LLGL scribble cell polarity complex component 1): involved in, IMP PMID:21856246; IBA
- Rab10 (RAB10, member RAS oncogene family): involved in, IMP PMID:21856246
- Rabep1 (rabaptin, RAB GTPase binding effector protein 1): involved in, ISS; IBA; ISO
- Sec16a (SEC16 homolog A, endoplasmic reticulum export factor): involved in, IEA; ISO
- Steap2 (STEAP2 metalloreductase): involved in, IEA; ISO
- Tm9sf4 (transmembrane 9 superfamily member 4): acts upstream of or within positive effect, ISS; ISO | acts upstream of positive effect, ISS; ISO

Genes annotated directly: involved in, IBA (4):
Exoc8, Gga3, Stxbp5, Stxbp5l

Genes annotated directly: involved in, ISO (5):
- Vps35l (VPS35 endosomal protein sorting factor like)
- Commd1 (copper metabolism domain containing 1)
- Sort1 (sortilin 1)
- Rab13 (RAB13, member RAS oncogene family)
- Exoc2 (exocyst complex component 2)

Further genes annotated to more specific terms (30):
Amn, Ank3, Arfrp1, Bbs1, Bbs2, Blzf1, Cep19, Gga2, Golga4, Golph3, Golph3l, Kif13a, Krt18, Macf1, Nme4, Nsf, Optn, Phaf1, Prepl, Rab11fip3, Rab26, Rab31, Rab34, Sptbn1, Sys1,
Vamp2, Vamp3, Vamp4, Vamp5, Vamp7

Identifier: GO:0006893
Synonyms: Golgi to plasma membrane vesicle-mediated transport
Parent terms: is a post-Golgi vesicle-mediated transport; is a vesicle-mediated transport to the plasma membrane
Child terms with annotated genes: Golgi to plasma membrane protein transport (33); trans-Golgi to periciliary membrane compartment transport (1)
